# Rab geranylgeranyltransferase activity

Organism: Macaca mulatta
Source: Gene Ontology annotations
Aspect: molecular function
Evidence codes: IBA biological aspect of ancestor; IEA electronic annotation

Catalysis of the reaction: 2 geranylgeranyl diphosphate + protein-cysteine = 2 S-geranylgeranyl-protein + 2 diphosphate. This reaction is the formation of two thioether linkages between the C-1 atom of the geranylgeranyl groups and two cysteine residues within the terminal sequence motifs XXCC, XCXC or CCXX. Known substrates include Ras-related GTPases of a single family and the Rab family.

Genes annotated directly (3):
- RABGGTA (Rab geranylgeranyltransferase subunit alpha): enables, IEA | contributes to, IBA
- PTAR1 (protein prenyltransferase alpha subunit repeat containing 1): contributes to, IBA
- RABGGTB (Rab geranylgeranyltransferase subunit beta): contributes to, IBA | enables, IEA

Identifier: GO:0004663
Synonyms: geranylgeranyl-diphosphate,geranylgeranyl-diphosphate:protein-cysteine geranyltransferase activity; GGTase-II activity; GGTaseII activity; protein geranylgeranyltransferase type II activity; Rab-protein geranylgeranyltransferase activity; RabGGTase activity
Parent terms: is a protein geranylgeranyltransferase activity
